# BRUCINE

Organism: Homo sapiens
Source: DGIdb

Targets (6):
- AR (androgen receptor): DTC
- CHRM1 (cholinergic receptor muscarinic 1): modulator; GuideToPharmacology
- CHRM2 (cholinergic receptor muscarinic 2): modulator; GuideToPharmacology
- CHRM3 (cholinergic receptor muscarinic 3): modulator; GuideToPharmacology
- CHRM4 (cholinergic receptor muscarinic 4): modulator; GuideToPharmacology
- CHRM5 (cholinergic receptor muscarinic 5): modulator; GuideToPharmacology
